# mtb

Organism: Homo sapiens
Source: Harmonizome dataset GeneRIF Biological Term Annotations
Set type: biological term
Association: gene-biological term associations from literature-supported statements describing functions of genes
Measurement: association by literature curation

A large protein complex, containing 12-15 subunits, that spans the cell envelope of Gram-negative bacteria and mediates the movement of proteins into the extracellular environment. The complex includes a component in the cytoplasm, an inner membrane subcomplex that reaches into the periplasmic compartment and a secretion pore in the outer membrane. Proteins using the Type II pathway are transported across the cytoplasmic membrane by the Sec or Tat complex. (Gene Ontology, GO_0015627)

Genes (21):
- CXCR4 (C-X-C motif chemokine receptor 4)
- OSM (oncostatin M)
- NFAT5 (nuclear factor of activated T cells 5)
- NFKB1 (nuclear factor kappa B subunit 1)
- NKRF (NFKB repressing factor)
- IFNG (interferon gamma)
- TLR2 (toll like receptor 2)
- CXCL10 (C-X-C motif chemokine ligand 10)
- CLEC7A (C-type lectin domain containing 7A)
- IL1A (interleukin 1 alpha)
- CD209 (CD209 molecule)
- TLR4 (toll like receptor 4)
- TNF (tumor necrosis factor)
- MIR155 (microRNA 155)
- IL17A (interleukin 17A)
- RAB7A (RAB7A, member RAS oncogene family)
- CXCL8 (C-X-C motif chemokine ligand 8)
- MAPK14 (mitogen-activated protein kinase 14)
- F3 (coagulation factor III, tissue factor)
- CCR5 (C-C motif chemokine receptor 5)
- IL18 (interleukin 18)
